Organism: Arabidopsis thaliana
Source: Gene Ontology annotations
Aspect: biological process
Evidence codes: IBA biological aspect of ancestor; IMP mutant phenotype

Genes annotated directly (3):
- AT2G48060 (piezo-type mechanosensitive ion channel component): acts upstream of or within, IMP PMID:33466520 | involved in, IBA
- MSL10 (mechanosensitive channel of small conductance-like 10): acts upstream of or within, IMP PMID:18485707 | involved in, IBA
- MSL9 (mechanosensitive channel of small conductance-like 9): acts upstream of or within, IMP PMID:18485707 | involved in, IBA

GO term: detection of mechanical stimulus
The series of events by which a mechanical stimulus is received and converted into a molecular signal.
Identifier: GO:0050982
Parent terms: is a detection of external stimulus; is a detection of abiotic stimulus; is a response to mechanical stimulus
